methyltransferase activity (GO:0008168)
Homo sapiens, miEAA, GO Annotations indirect mature

microRNAs (219):
hsa-miR-146b-5p, hsa-miR-655-5p, hsa-miR-6507-3p, hsa-miR-1260a, hsa-miR-571, hsa-miR-4668-5p, hsa-miR-6754-3p, hsa-miR-603, hsa-miR-4692, hsa-miR-1295b-3p, hsa-miR-143-5p, hsa-miR-564, hsa-miR-6511a-5p, hsa-miR-520g-3p, hsa-miR-496, hsa-miR-1908-3p, hsa-miR-3190-5p, hsa-miR-8087, hsa-miR-124-3p, hsa-miR-324-5p, hsa-miR-6726-3p, hsa-miR-7162-3p, hsa-miR-6499-3p, hsa-miR-6077, hsa-miR-1277-5p,
hsa-miR-3622a-3p, hsa-miR-1260b, hsa-let-7a-5p, hsa-miR-92b-3p, hsa-miR-409-3p, hsa-miR-6765-3p, hsa-miR-208a-3p, hsa-miR-200a-5p, hsa-miR-4650-5p, hsa-miR-7153-5p, hsa-miR-153-5p, hsa-miR-3135a, hsa-miR-651-3p, hsa-miR-1-3p, hsa-miR-8079, hsa-miR-1910-3p, hsa-miR-141-5p, hsa-miR-589-5p, hsa-miR-494-5p, hsa-miR-593-3p, hsa-miR-4665-3p, hsa-miR-6504-3p, hsa-miR-891a-3p, hsa-miR-6856-5p, hsa-miR-767-3p,
hsa-miR-208b-5p, hsa-miR-186-3p, hsa-miR-4717-5p, hsa-miR-6782-3p, hsa-miR-10a-5p, hsa-miR-4802-3p, hsa-let-7f-1-3p, hsa-miR-6073, hsa-miR-1207-5p, hsa-miR-4287, hsa-miR-6767-3p, hsa-miR-221-3p, hsa-miR-4261, hsa-miR-3121-5p, hsa-miR-6895-3p, hsa-miR-873-5p, hsa-miR-3926, hsa-miR-4469, hsa-miR-1236-3p, hsa-miR-4421, hsa-miR-3174, hsa-miR-16-5p, hsa-miR-4756-3p, hsa-miR-548s, hsa-miR-208a-5p,
hsa-miR-7151-3p, hsa-miR-150-5p, hsa-miR-499a-5p, hsa-miR-5591-3p, hsa-miR-3919, hsa-miR-4438, hsa-miR-4639-3p, hsa-miR-6813-3p, hsa-miR-504-3p, hsa-miR-1295b-5p, hsa-miR-3156-3p, hsa-miR-4685-3p, hsa-miR-544b, hsa-miR-19a-3p, hsa-miR-520h, hsa-miR-155-5p, hsa-let-7b-3p, hsa-miR-548aw, hsa-miR-648, hsa-miR-138-1-3p, hsa-let-7b-5p, hsa-miR-1226-5p, hsa-miR-200b-5p, hsa-miR-574-3p, hsa-miR-6818-3p,
hsa-miR-6513-3p, hsa-miR-580-3p, hsa-miR-3652, hsa-miR-5011-5p, hsa-miR-6893-3p, hsa-miR-361-3p, hsa-miR-935, hsa-miR-4796-3p, hsa-miR-518a-5p, hsa-miR-188-3p, hsa-miR-4781-3p, hsa-miR-8075, hsa-miR-378a-5p, hsa-miR-1245a, hsa-miR-30e-5p, hsa-miR-300, hsa-miR-4736, hsa-miR-5693, hsa-miR-122-5p, hsa-miR-5000-5p, hsa-miR-329-3p, hsa-miR-4495, hsa-miR-526b-5p, hsa-miR-15a-3p, hsa-miR-30a-5p,
hsa-miR-7150, hsa-miR-6758-5p, hsa-miR-320a-3p, hsa-miR-877-3p, hsa-miR-6867-3p, hsa-miR-6777-3p, hsa-miR-323b-5p, hsa-miR-6749-3p, hsa-miR-222-3p, hsa-miR-670-3p, hsa-miR-25-3p, hsa-miR-381-3p, hsa-miR-3127-5p, hsa-miR-96-5p, hsa-miR-1288-5p, hsa-miR-1912-3p, hsa-miR-527, hsa-miR-6878-3p, hsa-miR-5699-3p, hsa-miR-346, hsa-miR-4757-5p, hsa-miR-484, hsa-miR-661, hsa-miR-3606-5p, hsa-miR-127-3p,
hsa-miR-208b-3p, hsa-miR-4786-5p, hsa-miR-455-3p, hsa-miR-4482-5p, hsa-miR-4684-5p, hsa-miR-6515-3p, hsa-miR-766-5p, hsa-miR-125b-5p, hsa-miR-4432, hsa-miR-4763-3p, hsa-miR-3914, hsa-miR-450b-5p, hsa-miR-3529-3p, hsa-miR-3622b-3p, hsa-miR-3941, hsa-miR-4308, hsa-miR-412-3p, hsa-miR-6778-3p, hsa-miR-10b-5p, hsa-miR-6849-3p, hsa-miR-3918, hsa-miR-181d-5p, hsa-miR-32-5p, hsa-miR-6732-3p, hsa-miR-3978,
hsa-miR-4691-5p, hsa-miR-219a-1-3p, hsa-miR-223-3p, hsa-miR-146a-5p, hsa-miR-4789-5p, hsa-miR-6791-5p, hsa-miR-1238-3p, hsa-miR-615-3p, hsa-miR-3135b, hsa-miR-5704, hsa-miR-4536-3p, hsa-miR-8485, hsa-miR-6734-5p, hsa-miR-190a-3p, hsa-miR-6792-3p, hsa-miR-370-3p, hsa-miR-3130-5p, hsa-miR-6804-5p, hsa-miR-769-5p, hsa-miR-4292, hsa-miR-3682-5p, hsa-miR-6758-3p, hsa-miR-339-5p, hsa-miR-362-3p, hsa-miR-7113-3p,
hsa-miR-212-5p, hsa-miR-6744-3p, hsa-miR-6864-3p, hsa-miR-106b-5p, hsa-miR-6834-5p, hsa-miR-5698, hsa-miR-410-5p, hsa-miR-6501-3p, hsa-miR-1224-3p, hsa-miR-4514, hsa-miR-4666a-3p, hsa-miR-4423-3p, hsa-miR-93-3p, hsa-miR-3672, hsa-miR-4430, hsa-let-7a-3p, hsa-miR-98-3p, hsa-miR-3200-3p, hsa-miR-875-3p
